# BBX31 (AT3G21890)

Organism: Arabidopsis thaliana
Source: AGRIS AtRegNet

Confirmed direct targets, PMID 25533953 (2):
- CYP98A3 (cytochrome P450, family 98, subfamily A, polypeptide 3)
- PHB (Homeobox-leucine zipper family protein / lipid-binding START domain-containing protein)
